Organism: Homo sapiens
Source: Harmonizome dataset Pathway Commons Protein-Protein Interactions
Set type: interacting protein
Association: protein-protein associations from low-throughput or high-throughput protein-protein interaction data
Measurement: association by data aggregation

Genes (694):
SWAP70, FLOT1, ARL8B, PLEKHG3, ANKRD11, CFL1, SGK3, PPP1R7, PSAP, VPS18, SCFD1, NSMCE3, SNPH, EHD4, DGKQ, GIGYF2, PPP5C, LSG1, NF1, WASF2, OSBP, CCDC50, VPS29, BCCIP, TBC1D15,
RAB1A, PLEKHA1, MAPRE1, IQGAP2, DYNC1LI1, DYNC1LI2, CSNK2A2, FIG4, PRKCD, ECSIT, RANBP17, EIF2B3, COG4, ATP6V1H, CDC42, SEPTIN9, TRAPPC3, MAP2K3, ERGIC1, RAB18, DTNBP1, BCAP31, ATP6V0C, STAMBPL1, ROCK1,
COMMD3, ATR, PLEKHA2, STAG1, ARHGEF2, ARHGEF26, TJP2, PMF1, RAB33B, ABI1, DCTN3, MAPK7, LEMD3, UBC, MVB12A, RASL11A, NRBP1, ANAPC7, IKBKE, ABR, VPS4B, COPB1, PTPN1, KNTC1, SEPTIN10,
ARFGEF1, NEK9, KLC4, CDK4, RAB5B, NRF1, SPP1, ARL6IP1, FRMPD3, PLA2G4B, CALR, SMAD4, TRAPPC5, AKT1S1, RABEP1, SNX15, LGR5, RSU1, AIDA, HIP1R, RPS6KA1, AP2A2, EPS8, BAZ1A, SNX6,
GADD45GIP1, RALB, HTT, GOLPH3L, GRTP1, PTPN6, ELMO3, CLN5, RPS6KA5, STX7, PPT1, COPG1, TBC1D17, STK38, SNAPIN, PHLDA2, WASH2P, PIK3R4, CHP1, SAR1A, PDS5B, LGMN, PPP2CA, TAOK1, TSC1,
WASHC5, LAMTOR3, TRAPPC4, VAMP3, ATP6V1E1, SHB, RAB17, BCAP29, DYNC1I2, ERLIN1, SHD, VIPAS39, LRP10, RIF1, IRF9, PRKAA1, UHRF1, AHNAK, MARK2, ANXA1, MAPK13, VAV2, SIGMAR1, HLA-B, VPS36,
DYNLRB1, TBC1D1, USP8, VPS25, XPOT, CADPS2, RABL6, ARF1, RAB3GAP1, PRKAB1, APP, RACGAP1, MCM2, DIAPH1, PITPNB, PPP1CA, ACTN4, KIF1A, MAPK14, BNIP1, VTA1, WASL, RANGAP1, FLNB, STARD5,
PRKAR2A, EXOC2, SEPTIN11, VPS39, SNX17, TTI1, GNAI2, AP1G1, VPS45, ZWILCH, TP53BP2, ANXA7, SH3GLB1, TGFBRAP1, HAUS1, TTC19, MAPKAPK2, MYH9, DIDO1, DST, CDK5, GM2A, SYNE2, AP3M1, SNX7,
RMND1, URGCP, PLEKHH1, STEAP3, SNAP23, WDFY1, COG5, EIF2B4, PLEKHA7, AP1S1, CUX1, SEPTIN2, GLYR1, EPB41L2, CTNND1, SNAP29, DUSP3, GNAQ, EXOC8, BAZ1B, VRK1, AP1M2, HSPA1B, RHOA, REPS1,
CLTA, DYNC1H1, VPS37B, NUDC, RAP1A, TPX2, ARHGAP1, KHDRBS1, PPP2R2A, PTK2B, PPP1CB, RAB5C, CDK1, IST1, EHD1, TMED10, ATP6V0D1, STARD7, PPM1A, RAB3GAP2, GDI2, SNX5, EPS8L2, GOSR1, SNX2,
CAB39, FGD4, RAB21, CDK11A, EIF2B2, SNX8, EXOC6, SPECC1L, HGS, ARL8A, ELAVL1, TBC1D10B, KLC1, MAPK1, TAOK3, STARD10, COG3, GALC, UCHL3, ANXA4, GH1, RAB19, SFT2D2, VAPA, PDCD6IP,
SCAMP2, NCSTN, GOPC, KIF5B, JAK1, ARHGAP35, CHMP2A, TRRAP, MAP2K2, CANX, VAC14, FERMT1, SLC25A33, RAN, CHD3, BAIAP2, ARHGAP8, PHB1, CHD4, EXOC4, RAB13, STOML2, CENPV, RIN1, GOLPH3,
VASP, PLEKHA5, PRKAG1, ARL1, OSBPL8, DNMBP, ATP6V1G1, SCFD2, PPM1B, GOLT1B, KIFC1, PIK3R1, PPP4R3A, XPO7, CHMP1A, RHOG, RIMS1, EPHB2, STAT1, VPS33A, NKIRAS2, TMED1, RAB1B, LYN, CACYBP,
PRAF2, RRAS2, CTNNB1, SCAMP3, ARFGEF2, BIN1, PSEN1, LAMP1, HIP1, AP3D1, PIK3C2B, CPNE3, NCAPG, ARL5A, RUFY1, DNM1L, CALM1, SMC3, CDC42BPG, EXPH5, MYO7B, SEPTIN7, MOSPD2, EXOC3, ARF6,
RIC8A, RAB25, SNX1, DOCK6, MVP, OSBPL3, PKN2, ACSF2, ARL2, SCYL1, PLEKHF2, TBC1D9B, GNAI3, PHLDA3, AP3S1, PTK2, PLEK2, DOP1B, MON2, NUP50, COPB2, SEL1L, ANXA6, ZWINT, PIN1,
SMAD2, SEC31A, SMC2, TRIM28, EPHA2, TM9SF1, GNA11, SNF8, RABL3, ATP6V1C1, GAPVD1, BLOC1S5, VPS26A, ARFRP1, OXSR1, EPB41L5, CPLX1, PDS5A, KIF2A, OSBPL11, GAA, COPE, XPO4, SYNJ2BP, RAB20,
PPP1R9B, VPS52, WASHC2A, MAP2K4, RAB7A, PPP2R1B, ARHGEF10L, AP3B1, SEC61G, VPS11, NAPG, VAMP7, RAB6A, CHEK1, RPS6KA4, PICK1, MYO6, SCARB2, WLS, NAAA, TXLNA, TFRC, BLOC1S6, GOLIM4, RPS6KA3,
CCND1, CLPB, RAB14, VPS35, USE1, STAM, CKAP5, SYK, ERBIN, RAB8A, DOCK5, STX12, NEU1, GBF1, NAGLU, EXOC5, ATP6V1B2, ULK3, SH3BP1, PCTP, LRBA, SNX12, PGAM5, STX16, SNX14,
EIF2D, NRAS, TRIM24, CDC42BPB, IQGAP3, ANKFY1, GNAS, SPC25, PTPN9, CTSA, RBX1, STK39, USO1, RAB43, RHOF, GOLGA7, AP2B1, ZFPL1, ARHGAP18, SEC22B, RAB10, ARHGEF1, ANXA5, FGD3, FNBP1L,
USP9X, IPCEF1, RAB2A, NF2, VPS16, SEC61B, SEPTIN14, UNC93B1, ARHGAP17, RANBP1, TOM1, MAP1S, FLII, LIN7C, ADRM1, GOSR2, OSBPL10, CDC42SE2, DOCK1, PLEC, GRB2, STAT6, RAC1, VPS4A, STX17,
PLS1, ADAM10, ASPSCR1, RAB9A, ITPK1, IQGAP1, RAB11B, ATP6V1C2, CHMP1B, HAUS3, TBC1D4, TAP2, WDFY3, RINT1, ANXA2, RB1, CLASP2, LMO7, EIF2B5, PHB2, CIB1, SKP1, ZFYVE1, BCL2, DCTN2,
CNPY3, ATP6V1D, VPS51, ASAH1, PRKDC, RALA, CNN2, NAPA, VAPB, COPZ1, MAPK3, BLOC1S1, SNX3, MOB1B, VTI1A, ZW10, PACSIN2, SLC30A9, HAX1, VPS33B, DNM2, SELENBP1, SEC61A1, VAMP8, RAPGEF4,
CLTC, BLOC1S4, YIF1A, MTOR, MAPK8, GTPBP1, TEC, DYNLL1, ARL15, STXBP3, SEC23A, SNX9, PLIN3, BET1, CDC23, AP2M1, PTP4A1, PDZD8, ATM, STX3, MYOF, KIF4A, SDF4, CHMP6, CSNK1D,
SH2D3A, EGFR, CSNK1A1, SMC1A, ARF4, TNFAIP8, RABAC1, SCP2, ACAP2, RHOT2, NEK6, TJP1, PCYOX1, CASK, SMC4, TXLNG, PDCD6, ERGIC2, SCAMP1, ATP6V1A, STX4, STX5, SACM1L, CHMP5, RAP1GDS1,
SNX27, RAP2B, KIF11, PITPNA, RAB5A, PDCD4, CDIPT, WASHC4, APPL2, RHEB, STX18, RTN3, GSK3B, USH1C, ANXA3, TAGLN2, SNX4, NSF, SH3GL2, ILK, CPNE1, HOOK2, AGK, HCFC1, ATG7,
CLCN7, STXBP2, ATG3, KIF20B, NEDD1, TUBGCP2, NIBAN2, RABL2A, SNTB2, GBA1, MAPK8IP3, SNX13, RSF1, RRAS, PLA2G4A, KLC2, TLN2, LAMP2, ARAP1, ATG5, CDC5L, SH3GLB2, BLOC1S2, MAPKAPK3, TSG101,
GRIPAP1, ANXA11, RACK1, TNK1, TAP1, TELO2, YKT6, HOOK1, SPTBN1, PITPNM1, SFT2D3, ARAF, ANXA9, RAB35, RHOT1, LANCL1, LRCH4, RAB23, VPS28, HLA-C, EIF2B1, SEPTIN8, ERLIN2, LMNA, ARAP3,
DGKK, STAT5A, EPS8L3, ILKAP, STAT3, ARCN1, EXOC1, ERBB3, GNAI1, ACOT11, GPRC5A, AP2A1, SCAMP4, GNB1, ERGIC3, EXOC7, MAD2L1, TLN1, STAT5B

Set: CISD2
CDGSH iron sulfur domain 2. The protein encoded by this gene is a zinc finger protein that localizes to the endoplasmic reticulum. The encoded protein binds an iron/sulfur cluster and may be involved in calcium homeostasis. Defects in this gene are a cause of Wolfram syndrome 2. [provided by RefSeq, Mar 2011] (NCBI Entrez Gene Database, 493856)
Link: http://www.ncbi.nlm.nih.gov/gene/493856
